# Ck1 kinases (CKI)

Organism: Drosophila melanogaster
Source: FlyBase gene groups

Members (10):
gish, dco, ball, CG7094, CkIalpha, bsd, Asator, CG12147, CG9962, CG2577

Identifier: FBgg0000222
Parent terms: subgroup of Protein kinases (PK)
